Infundibulum basal layer cell, Hair follicle
Homo sapiens, CellMarker 2.0

Papers: Troy/Tnfrsf19 marks epidermal cells that govern interfollicular epidermal renewal and cornification. Stem cell reports 2021 (PMID 34358453)
Tissue: Hair follicle
Condition: normal

Marker genes (1):
- TNFRSF19 (TNF receptor superfamily member 19): experiment (PMID 34358453)
